Organism: Mus musculus
Source: Rat Genome Database Pathway Ontology annotations
Evidence codes: IEA electronic annotation; ISO sequence orthology; ISS sequence or structural similarity; TAS traceable author statement

Genes annotated directly (11):
- Abca1 (ATP-binding cassette, sub-family A member 1): ISO PMID:21718801
- Akr1b10 (aldo-keto reductase family 1, member B10): ISO PMID:16970545; ISO PMID:20709016
- Aldh1a2 (aldehyde dehydrogenase family 1, subfamily A2): IEA from KEGG; ISO from SMPDB; ISS PMID:12547725
- Bco1 (beta-carotene oxygenase 1): IEA from KEGG; ISO from SMPDB; ISO PMID:21569862; 1 more
- Cd36 (CD36 molecule): ISO PMID:21718801
- Lrat (lecithin-retinol acyltransferase (phosphatidylcholine-retinol-O-acyltransferase)): IEA from KEGG; ISO from SMPDB; ISO PMID:21718801
- Plb1 (phospholipase B1): ISO PMID:21718801; ISO PMID:8117729
- Pnlip (pancreatic lipase): TAS PMID:21718801
- Pnliprp2 (pancreatic lipase-related protein 2): ISO PMID:21718801
- Rbp2 (retinol binding protein 2, cellular): ISO PMID:21718801
- Scarb1 (scavenger receptor class B, member 1): ISO PMID:21718801

Genes annotated directly: IEA from KEGG (59):
- Adh1 (alcohol dehydrogenase 1 (class I))
- Rdh16 (retinol dehydrogenase 16)
- Ugt1a6b (UDP glucuronosyltransferase 1 family, polypeptide A6B)
- Cyp2a12 (cytochrome P450, family 2, subfamily a, polypeptide 12)
- Rdh10 (retinol dehydrogenase 10 (all-trans))
- Cyp2c68 (cytochrome P450, family 2, subfamily c, polypeptide 68)
- Cyp2c70 (cytochrome P450, family 2, subfamily c, polypeptide 70)
- Cyp2c40 (cytochrome P450, family 2, subfamily c, polypeptide 40)
- Cyp3a44 (cytochrome P450, family 3, subfamily a, polypeptide 44)
- Adh7 (alcohol dehydrogenase 7 (class IV), mu or sigma polypeptide)
- Ugt2b1 (UDP glucuronosyltransferase 2 family, polypeptide B1)
- Rdh5 (retinol dehydrogenase 5)
- Cyp2c54 (cytochrome P450, family 2, subfamily c, polypeptide 54)
- Cyp3a41a (cytochrome P450, family 3, subfamily a, polypeptide 41A)
- Cyp4a12b (cytochrome P450, family 4, subfamily a, polypeptide 12B)
- Ugt1a10 (UDP glycosyltransferase 1 family, polypeptide A10)
- Cyp4a30b (cytochrome P450, family 4, subfamily a, polypeptide 30b)
- Cyp2c38 (cytochrome P450, family 2, subfamily c, polypeptide 38)
- Awat2 (acyl-CoA wax alcohol acyltransferase 2)
- Aldh1a7 (aldehyde dehydrogenase family 1, subfamily A7)
- Ugt1a6a (UDP glucuronosyltransferase 1 family, polypeptide A6A)
- Cyp4a32 (cytochrome P450, family 4, subfamily a, polypeptide 32)
- Cyp2c55 (cytochrome P450, family 2, subfamily c, polypeptide 55)
- Ugt2a3 (UDP glucuronosyltransferase 2 family, polypeptide A3)
- Cyp26c1 (cytochrome P450, family 26, subfamily c, polypeptide 1)
- Ugt2b34 (UDP glucuronosyltransferase 2 family, polypeptide B34)
- Cyp4a31 (cytochrome P450, family 4, subfamily a, polypeptide 31)
- Cyp2c23 (cytochrome P450, family 2, subfamily c, polypeptide 23)
- Cyp4a14 (cytochrome P450, family 4, subfamily a, polypeptide 14)
- Ugt2a2 (UDP glucuronosyltransferase 2 family, polypeptide A2)
- Cyp2a5 (cytochrome P450, family 2, subfamily a, polypeptide 5)
- Cyp2c65 (cytochrome P450, family 2, subfamily c, polypeptide 65)
- Cyp2c37 (cytochrome P450, family 2. subfamily c, polypeptide 37)
- Cyp4a12a (cytochrome P450, family 4, subfamily a, polypeptide 12a)
- Cyp2c50 (cytochrome P450, family 2, subfamily c, polypeptide 50)
- Cyp26b1 (cytochrome P450, family 26, subfamily b, polypeptide 1)
- Ugt2b5 (UDP glucuronosyltransferase 2 family, polypeptide B5)
- Cyp2b19 (cytochrome P450, family 2, subfamily b, polypeptide 19)
- Ugt2a1 (UDP glucuronosyltransferase 2 family, polypeptide A1)
- Adh4 (alcohol dehydrogenase 4 (class II), pi polypeptide)
- Cyp2b13 (cytochrome P450, family 2, subfamily b, polypeptide 13)
- Cyp2c66 (cytochrome P450, family 2, subfamily c, polypeptide 66)
- Cyp1a1 (cytochrome P450, family 1, subfamily a, polypeptide 1)
- Cyp4a10 (cytochrome P450, family 4, subfamily a, polypeptide 10)
- Cyp2c39 (cytochrome P450, family 2, subfamily c, polypeptide 39)
- Ugt2b38 (UDP glucuronosyltransferase 2 family, polypeptide B38)
- Adh5 (alcohol dehydrogenase 5 (class III), chi polypeptide)
- Cyp4a29 (cytochrome P450, family 4, subfamily a, polypeptide 29)
- Cyp2b23 (cytochrome P450, family 2, subfamily b, polypeptide 23)
- Cyp1a2 (cytochrome P450, family 1, subfamily a, polypeptide 2)
- Ugt1a2 (UDP glucuronosyltransferase 1 family, polypeptide A2)
- Cyp2c29 (cytochrome P450, family 2, subfamily c, polypeptide 29)
- Ugt1a5 (UDP glucuronosyltransferase 1 family, polypeptide A5)
- Cyp3a25 (cytochrome P450, family 3, subfamily a, polypeptide 25)
- Ugt2b36 (UDP glucuronosyltransferase 2 family, polypeptide B36)
- Ugt1a7c (UDP glucuronosyltransferase 1 family, polypeptide A7C)
- Ugt1a9 (UDP glucuronosyltransferase 1 family, polypeptide A9)
- Cyp3a16 (cytochrome P450, family 3, subfamily a, polypeptide 16)
- Cyp2b9 (cytochrome P450, family 2, subfamily b, polypeptide 9)

Genes annotated directly: IEA from KEGG; ISO from SMPDB (15):
- Cyp26a1 (cytochrome P450, family 26, subfamily a, polypeptide 1)
- Cyp2a4 (cytochrome P450, family 2, subfamily a, polypeptide 4)
- Cyp2b10 (cytochrome P450, family 2, subfamily b, polypeptide 10)
- Cyp3a11 (cytochrome P450, family 3, subfamily a, polypeptide 11)
- Cyp3a13 (cytochrome P450, family 3, subfamily a, polypeptide 13)
- Dgat1 (diacylglycerol O-acyltransferase 1)
- Dhrs3 (dehydrogenase/reductase 3)
- Dhrs4 (dehydrogenase/reductase 4)
- Dhrs9 (dehydrogenase/reductase 9)
- Rdh11 (retinol dehydrogenase 11)
- Rdh12 (retinol dehydrogenase 12)
- Rdh8 (retinol dehydrogenase 8)
- Retsat (retinol saturase (all trans retinol 13,14 reductase))
- Rpe65 (retinal pigment epithelium 65)
- Ugt1a1 (UDP glucuronosyltransferase 1 family, polypeptide A1)

Genes annotated directly: ISO from SMPDB (13):
- Aldh1a1 (aldehyde dehydrogenase family 1, subfamily A1)
- Awat1 (acyl-CoA wax alcohol acyltransferase 1)
- Dnajb11 (DnaJ heat shock protein family (Hsp40) member B11)
- Erp29 (endoplasmic reticulum protein 29)
- Hsp90b1 (heat shock protein 90, beta (Grp94), member 1)
- Hspa5 (heat shock protein family A (Hsp70) member 5)
- Hyou1 (hypoxia up-regulated 1)
- Pdia2 (protein disulfide isomerase associated 2)
- Pdia4 (protein disulfide isomerase associated 4)
- Pdia6 (protein disulfide isomerase associated 6)
- Ppib (peptidylprolyl isomerase B)
- Rdh1 (retinol dehydrogenase 1 (all trans))
- Sdf2l1 (stromal cell-derived factor 2-like 1)

Pathway: retinol metabolic pathway
Those reactions involving retinol, a fat-soluble vitamin that is the dietary form of vitamin A and is important for bone growth and in vision. Precursors of retinol such as carotenoid or retinyl esters are derived from diet and are converted to retinal and retinol, respectively.
Identifier: PW:0000141
Parent terms: is a retinoid metabolic pathway
